Organism: Candida tropicalis MYA-3404
Source: Gene Ontology annotations
Aspect: biological process
Evidence codes: IEA electronic annotation

Genes annotated directly (3):
- NAG1 (Nag1p): acts upstream of or within, IEA
- HXK1 (hexokinase 1): acts upstream of or within, IEA
- DAC1 (Dac1p): acts upstream of or within, IEA

GO term: D-glucosamine catabolic process
The chemical reactions and pathways resulting in the breakdown of glucosamine (2-amino-2-deoxyglucopyranose), an aminodeoxysugar that occurs in combined form in chitin.
Identifier: GO:0006043
Synonyms: chitosamine catabolic process; chitosamine catabolism; glucosamine breakdown; glucosamine catabolic process; glucosamine catabolism; glucosamine degradation
Parent terms: is a D-glucosamine metabolic process; is a glucosamine-containing compound catabolic process
